# mucoepidermoid carcinoma

Organism: Rattus norvegicus
Source: Rat Genome Database disease ontology annotations
Evidence codes: ISO sequence orthology

A carcinoma that is characterized by the presence of cuboidal mucous cells, goblet-like mucous cells, squamoid cells, cystic changes, and a fibrotic stromal formation.

Genes annotated directly (4):
- Bap1 (BRCA1 associated deubiquitinase 1): ISO from CTD PMID:25231345
- Cxcr4 (C-X-C motif chemokine receptor 4): disease progression, ISO PMID:28772134
- Cdh1 (cadherin 1): ISO PMID:15999364
- Dnmt1 (DNA methyltransferase 1): disease progression, ISO PMID:15999364

Identifier: DOID:4531
Synonyms: MEC; mucoepidermoid carcinomas
Parent terms: is a carcinoma; is a Mucoepidermoid Tumor
